# succinate-CoA ligase (ADP-forming) activity

Organism: Candida tropicalis MYA-3404
Source: Gene Ontology annotations
Aspect: molecular function
Evidence codes: IEA electronic annotation

Catalysis of the reaction: ATP + succinate + CoA = ADP + succinyl-CoA + phosphate.

Genes annotated directly (1):
- LSC1 (succinate--CoA ligase (GDP-forming) subunit alpha): enables, IEA

Identifier: GO:0004775
Parent terms: is a succinate-CoA ligase activity
